Organism: Macaca mulatta
Source: Gene Ontology annotations
Aspect: molecular function
Evidence codes: IEA electronic annotation; ISS sequence or structural similarity

Genes annotated directly (1):
- APOE (apolipoprotein E): enables, IEA; ISS

Genes annotated directly: enables, IEA (10):
AZU1 CFH CHRD COMP DAG1 HPSE2 HRG LPL PLA2G2D PTPRC

GO term: heparan sulfate proteoglycan binding
Binding to a heparan sulfate proteoglycan, any proteoglycan containing heparan sulfate as the glycosaminoglycan carbohydrate unit.
Identifier: GO:0043395
Parent terms: is a proteoglycan binding
